photoreceptor cell morphogenesis
Danio rerio, ZFIN single-gene phenotypes, by affected structure or process

The process in which the structures of a photoreceptor cell are generated and organized. This process occurs while the initially relatively unspecialized cell is acquiring the specialized features of a photoreceptor cell, a sensory cell that reacts to the presence of light. An example of this is found in Drosophila melanogaster.

Identifier: GO:0008594
Parent terms: is a cell morphogenesis involved in neuron differentiation; part of photoreceptor cell development
Aspect: biological process

Genes whose perturbation gives this phenotype (4):
- dync1h1 (dynein, cytoplasmic 1, heavy chain 1): (process quality) dync1h1<mw20/mw20> ZDB-PUB-100427-11; (process quality) a125Tg + MO1-dync1h1 ZDB-PUB-100427-11; (process quality) WT + MO1-dync1h1 ZDB-PUB-100427-11; 2 more
- pard3ab (par-3 family cell polarity regulator alpha, b): (decreased process quality) AB/EKW + MO1-pard3ab ZDB-PUB-140822-1
- prkci (protein kinase C, iota): (decreased process quality) AB/EKW + MO1-prkci ZDB-PUB-140822-1
- rp2 (RP2 activator of ARL3 GTPase): (disrupted) WT + MO3-rp2 ZDB-PUB-110713-46
